SCAND3
Homo sapiens, miEAA, NPInter mature

microRNAs (87):
hsa-miR-106a-3p, hsa-miR-106b-3p, hsa-miR-10a-3p, hsa-miR-1183, hsa-miR-1238-3p, hsa-miR-130a-3p, hsa-miR-130b-3p, hsa-miR-1324, hsa-miR-138-1-3p, hsa-miR-141-3p, hsa-miR-142-3p, hsa-miR-144-3p, hsa-miR-145-3p, hsa-miR-151a-3p, hsa-miR-153-3p, hsa-miR-154-3p, hsa-miR-155-3p, hsa-miR-17-3p, hsa-miR-188-3p, hsa-miR-200a-3p, hsa-miR-200b-3p, hsa-miR-203a-3p, hsa-miR-2054, hsa-miR-20a-3p, hsa-miR-20b-3p,
hsa-miR-21-3p, hsa-miR-2115-3p, hsa-miR-24-1-5p, hsa-miR-24-2-5p, hsa-miR-28-3p, hsa-miR-299-3p, hsa-miR-301a-3p, hsa-miR-301b-3p, hsa-miR-3074-3p, hsa-miR-3120-3p, hsa-miR-3121-3p, hsa-miR-3144-3p, hsa-miR-3200-3p, hsa-miR-323b-3p, hsa-miR-335-3p, hsa-miR-342-3p, hsa-miR-377-3p, hsa-miR-379-3p, hsa-miR-411-3p, hsa-miR-4305, hsa-miR-4326, hsa-miR-448, hsa-miR-454-3p, hsa-miR-485-3p, hsa-miR-487a-3p,
hsa-miR-491-3p, hsa-miR-519d-3p, hsa-miR-520f-3p, hsa-miR-520g-3p, hsa-miR-520h, hsa-miR-526b-3p, hsa-miR-532-3p, hsa-miR-545-3p, hsa-miR-548a-5p, hsa-miR-548e-3p, hsa-miR-548f-3p, hsa-miR-548g-3p, hsa-miR-548i, hsa-miR-548p, hsa-miR-548t-5p, hsa-miR-548w, hsa-miR-557, hsa-miR-559, hsa-miR-561-3p, hsa-miR-573, hsa-miR-576-3p, hsa-miR-586, hsa-miR-587, hsa-miR-590-3p, hsa-miR-600,
hsa-miR-603, hsa-miR-617, hsa-miR-640, hsa-miR-670-5p, hsa-miR-675-3p, hsa-miR-708-3p, hsa-miR-767-3p, hsa-miR-875-3p, hsa-miR-888-3p, hsa-miR-93-3p, hsa-miR-942-5p, hsa-miR-943
